Organism: Mus musculus
Source: Mouse Genome Informatics, Mammalian Phenotype annotations of single-gene genotypes

Genes whose perturbation gives this phenotype (6):
- Safb2 (scaffold attachment factor B2): Safb2<tm1So>/Safb2<tm1So> PMID:26092125
- H3f4 (H3.4 histone, cluster member): H3f4<em1Aha>/H3f4<em1Aha> PMID:39624989
- Brip1 (BRCA1 interacting protein C-terminal helicase 1): Brip1<Gt(RRI409)Byg>/Brip1<Gt(RRI409)Byg> PMID:26637282
- Fancb (Fanconi anemia, complementation group B): Fancb<em1Shnk>/Fancb<em1Shnk> PMID:26123487
- Tsc22d3 (TSC22 domain family, member 3): Tsc22d3<tm1.2Hum>/Y PMID:22556341
- Mex3b (mex3 RNA binding family member B): Mex3b<tm1.2Mbld>/Mex3b<tm1.2Mbld> PMID:24803656

Phenotype: increased Sertoli cell number
increased number of the supporting cells of the seminiferous tubules that create the blood-testes barrier and enable spermatogenesis
Identifier: MP:0002776
Synonyms: increased sertoli cell number
Parent terms: is a abnormal Sertoli cell morphology
